Organism: Saccharomyces cerevisiae S288C
Source: Gene Ontology annotations
Aspect: biological process
Evidence codes: IMP mutant phenotype

Genes annotated directly (1):
- TRL1 (tRNA ligase): involved in, IMP PMID:30874502

GO term: regulation of nuclear-transcribed mRNA catabolic process, nonsense-mediated decay
Any process that modulates the frequency, rate or extent of nuclear-transcribed mRNA catabolic process, nonsense-mediated decay.
Identifier: GO:2000622
Synonyms: regulation of mRNA breakdown, nonsense-mediated decay; regulation of mRNA catabolic process, nonsense-mediated; regulation of mRNA catabolism, nonsense-mediated; regulation of mRNA degradation, nonsense-mediated decay; regulation of nonsense-mediated mRNA decay; regulation of nuclear mRNA catabolic process, nonsense-mediated decay
Parent terms: is a regulation of mRNA catabolic process
Regulates: regulates nuclear-transcribed mRNA catabolic process, nonsense-mediated decay
